Organism: Homo sapiens
Source: Harmonizome dataset Pathway Commons Protein-Protein Interactions
Set type: interacting protein
Association: protein-protein associations from low-throughput or high-throughput protein-protein interaction data
Measurement: association by data aggregation

Genes (252):
H2BC17, ZNF516, H2BC9, H2BC3, TFAP4, CHRAC1, H2BC5, PKNOX1, DNTTIP1, ZBTB7B, PFDN2, NGEF, MXI1, EHMT2, PHF12, MDM2, ARID4A, MBD2, NSD2, ZBTB4, SMARCA2, BRMS1L, BBX, H2BC11, NRF1,
IFIT3, RCOR2, ZNF687, PPP1CC, CDYL, MYT1, GATAD2A, AR, EHMT1, SAP130, INO80E, HSP90AA1, H2AC14, H2BC12L, CHD3, UHRF2, LPCAT1, MXD1, SMARCB1, SMARCA4, ZBTB7A, SAP30, H2BC13, SINHCAF, MIER3,
ARID2, HMG20A, HSPA8, SETDB1, H2BC15, ZBTB2, NFIA, H3C2, UBP1, MDC1, IDH2, MTA1, TP53, DDX3X, KPNA2, RREB1, KLF16, HDAC1, ZBTB16, CDKN2A, NR1D2, IKZF4, H4C6, NFIC, CTBP1,
CDK2AP2, SUDS3, H3-3A, RAD50, ZNF521, APEX1, PBX1, BEND3, BRD7, MTCL3, HMGB2, HMGB3, RACK1, SIN3A, ZNF462, ARID5B, TRERF1, HNRNPU, CSNK2A1, H2BC21, NAV3, DNAJA2, ADNP, USF2, WDR5,
TERF2IP, HPF1, ZNF512B, NR2F6, HNRNPA1, IKZF3, SUMO2, ACADM, HDAC2, GATAD1, H2BC7, CSNK2B, PARP2, H2AC7, S100A8, MIER2, PPP6R3, TBL1XR1, H2AC6, LRCH4, RNF220, NFATC2, H3C15, ZC3HAV1, ZNF609,
KDM1A, NR2F2, DDX39B, UBC, OGT, KPNA3, BTAF1, SEH1L, H2AB1, H2AC19, SP3, GATAD2B, GTF2I, POLE2, TNRC18, KPNA6, CBFA2T3, BRCA1, PFDN5, SMAD3, ZNF217, EMSY, MTA3, H2BC12, MIER1,
WIZ, ZZZ3, H2BC26, ZMYND8, GTF2B, MRGBP, MIDEAS, RFC1, COPS2, GLI1, ZNF335, ESRRA, GLI3, HMG20B, MTA2, RB1, RERE, BCL11A, SMAD2, TERF2, CKAP5, ZMYM3, PHF21A, GSE1, ZNF827,
PRKDC, CLOCK, SAP30L, ASH2L, HCFC1, ARID1A, RFX5, H2BC1, RBBP4, SMARCC2, TOPBP1, HDIP1, PWWP2A, TTF2, VBP1, ESD, CABIN1, RAN, NR2F1, SP1, PRDM16, SMN2, SOX2, SMAD4, MBD3,
CHD4, SAP25, IKZF2, H2BC14, CDK4, CIITA, PCNA, ULK1, HDAC9, VRK1, THYN1, RBBP7, YEATS2, CTCF, H2AX, IFIT1, HNRNPH1, ADH5, KPNA4, IKZF1, MORF4L2, XPO1, SMARCE1, H2AC4, TFCP2,
ING1, KPNA1, PML, KDM5A, H2AZ1, TFCP2L1, ZNF592, H2AC20, REST, BCL11B, BRMS1, MORF4L1, RCOR1, ZHX3, ZMYM2, CDK2AP1, ESR1, MAD1L1, MECP2, HMGB1, ARID4B, RCOR3, TRMT61A, ING2, TTLL12,
PFDN6, HSPA1B

Gene set: SIN3B
SIN3 transcription regulator family member B.  (NCBI Entrez Gene Database, 23309)
Link: http://www.ncbi.nlm.nih.gov/gene/23309
